Breast_Charafe-Jauffret09_42genes
Homo sapiens, GeneSigDB

Table 1b. Genes down-regulated in ALDEFLUOR-positive populations

Tissue: Breast
Study organism: Human
Platform: affy_U133Plus2
Source paper: PMID 19190339, Table1b1

Genes (42):
ALG5, ASTE1, ATP5MF, CCDC138, CCNL1, CMC1, COA4, COMMD6, DCTPP1, DMAC2L, DNAJC19, EIF3B, FNTB, GART, GTPBP10, IMMP1L, ISCA1, LSM3, MRPL41, MRPL42, MRPL47, MRPL54, MRPS23, NACA, NDUFA2,
NUP37, OSTC, PDCD10, PDCD5, PRP4K, PRPF39, RBIS, RMDN1, RNF7, RP11-452F19.3, SNORD50B, SRSF7, TMEM141, TYW5, UBL5, USP15, WDR53
